# lateral ventral subperineurial glial cell

Organism: Drosophila melanogaster
Source: Alliance of Genome Resources curated wild-type expression

Surface-associated, subperineurial glial cell located on the ventral surface of the embryonic/larval ventral nerve cord, and lies antero-lateral to the medial ventral subperineurial glial cell.

Genes expressed here (11):
- cas (castor): (embryonic stage 16, immunohistochemistry) PMID:18296030; (embryonic stage 14, immunohistochemistry) PMID:18296030; 2 more
- CG3168 (uncharacterized protein): (embryonic stage 15, RNA in situ) PMID:18296030; (embryonic stage 14, RNA in situ) PMID:18296030; 1 more
- ftz (fushi tarazu): (extended germ band stage, in situ reporter) PMID:18296030; (dorsal closure stage, in situ reporter) PMID:18296030; 11 more
- fz3 (frizzled 3): (embryonic stage 13, in situ reporter) PMID:18296030; (embryonic stage 15, in situ reporter) PMID:18296030; 2 more
- hkb (huckebein): (embryonic stage 11, in situ reporter) PMID:18296030; (embryonic stage 13, in situ reporter) PMID:18296030; 5 more
- mirr (mirror): (embryonic stage 15, in situ reporter) PMID:18296030; (embryonic stage 13, in situ reporter) PMID:18296030; 2 more
- moody (moody): (embryonic stage 13, RNA in situ) PMID:18296030; (embryonic stage 16, RNA in situ) PMID:18296030; 2 more
- Ntan1 (N-terminal amidohydrolase 1): (embryonic stage 16, in situ reporter) PMID:18296030; (embryonic stage 14, in situ reporter) PMID:18296030; 1 more
- pain (painless): (embryonic stage 14, RNA in situ) PMID:18296030; (embryonic stage 16, RNA in situ) PMID:18296030; 1 more
- svp (seven up): (embryonic stage 13, in situ reporter) PMID:18296030; (embryonic stage 16, in situ reporter) PMID:18296030; 2 more
- zfh1 (Zn finger homeodomain 1): (embryonic stage 13, immunohistochemistry) PMID:18296030; (embryonic stage 15, immunohistochemistry) PMID:18296030; 2 more

Identifier: FBbt:00001289
Synonyms: LV-SPG
Parent terms: is a embryonic/larval CNS subperineurial glial cell; part of larval ventral nerve cord
